BRD7
Homo sapiens, miEAA, miRTarBase mature

microRNAs (17):
- hsa-miR-1260a
- hsa-miR-1260b
- hsa-miR-1296-5p
- hsa-miR-188-3p
- hsa-miR-200c-3p
- hsa-miR-218-5p
- hsa-miR-300
- hsa-miR-3156-3p
- hsa-miR-381-3p
- hsa-miR-382-3p
- hsa-miR-4301
- hsa-miR-4761-3p
- hsa-miR-503-3p
- hsa-miR-624-3p
- hsa-miR-6861-5p
- hsa-miR-877-3p
- hsa-miR-99a-5p
